microRNA set: positive regulation of clathrin-dependent endocytosis (GO:2000370)
Species: Homo sapiens
Database: miEAA, GO Annotations indirect mature

microRNAs (154):
hsa-miR-20a-5p, hsa-miR-376a-5p, hsa-miR-3169, hsa-miR-93-5p, hsa-miR-106a-5p, hsa-miR-519c-3p, hsa-miR-129-5p, hsa-miR-5681b, hsa-miR-6864-5p, hsa-miR-128-3p, hsa-miR-548p, hsa-miR-3179, hsa-miR-3646, hsa-miR-3681-3p, hsa-miR-142-3p, hsa-miR-301a-3p, hsa-miR-548o-3p, hsa-miR-19a-3p, hsa-miR-495-3p, hsa-miR-1323, hsa-let-7c-5p, hsa-miR-190a-3p, hsa-miR-4753-3p, hsa-miR-329-3p, hsa-miR-548f-5p,
hsa-miR-6515-3p, hsa-miR-5688, hsa-miR-6833-3p, hsa-miR-5683, hsa-miR-27b-3p, hsa-miR-3666, hsa-miR-98-5p, hsa-miR-4458, hsa-miR-4677-3p, hsa-miR-1252-3p, hsa-miR-1468-3p, hsa-miR-143-5p, hsa-let-7e-5p, hsa-miR-216a-3p, hsa-miR-877-5p, hsa-miR-519d-3p, hsa-miR-152-3p, hsa-miR-519a-3p, hsa-let-7f-5p, hsa-miR-6868-3p, hsa-miR-6809-3p, hsa-miR-7976, hsa-miR-4693-3p, hsa-miR-362-3p, hsa-let-7i-5p,
hsa-miR-4295, hsa-miR-335-5p, hsa-miR-548at-5p, hsa-miR-7-2-3p, hsa-miR-93-3p, hsa-miR-6837-3p, hsa-miR-17-5p, hsa-miR-148a-3p, hsa-miR-4740-5p, hsa-miR-548aw, hsa-miR-526b-3p, hsa-miR-3665, hsa-miR-202-3p, hsa-miR-519b-3p, hsa-miR-363-3p, hsa-miR-6859-5p, hsa-miR-3157-3p, hsa-miR-8061, hsa-miR-148b-3p, hsa-let-7g-5p, hsa-miR-32-5p, hsa-miR-4735-5p, hsa-miR-548c-3p, hsa-let-7b-5p, hsa-miR-4764-5p,
hsa-miR-586, hsa-miR-323a-3p, hsa-miR-144-3p, hsa-miR-4650-3p, hsa-miR-27a-3p, hsa-miR-4272, hsa-miR-548aj-5p, hsa-miR-92a-3p, hsa-miR-6754-3p, hsa-miR-130b-3p, hsa-miR-3173-5p, hsa-miR-127-5p, hsa-miR-4528, hsa-miR-6799-3p, hsa-miR-302c-5p, hsa-miR-3944-5p, hsa-miR-766-5p, hsa-miR-367-3p, hsa-miR-552-5p, hsa-miR-4451, hsa-miR-454-3p, hsa-miR-130a-3p, hsa-miR-92b-3p, hsa-miR-4722-5p, hsa-miR-3529-5p,
hsa-miR-4500, hsa-miR-4697-3p, hsa-let-7a-5p, hsa-miR-223-3p, hsa-miR-2392, hsa-miR-25-3p, hsa-miR-1286, hsa-miR-4768-5p, hsa-miR-548g-5p, hsa-miR-7-1-3p, hsa-miR-20b-5p, hsa-miR-4799-3p, hsa-miR-561-3p, hsa-miR-4720-5p, hsa-miR-19b-3p, hsa-miR-7515, hsa-miR-146b-3p, hsa-miR-548x-5p, hsa-miR-412-3p, hsa-miR-26b-5p, hsa-miR-590-3p, hsa-miR-1178-3p, hsa-miR-1237-3p, hsa-miR-6757-5p, hsa-miR-3125,
hsa-miR-5588-5p, hsa-miR-4678, hsa-miR-520h, hsa-miR-622, hsa-miR-375-3p, hsa-miR-190b-5p, hsa-miR-6868-5p, hsa-miR-5011-5p, hsa-let-7d-5p, hsa-miR-548e-5p, hsa-miR-604, hsa-miR-3128, hsa-miR-190a-5p, hsa-miR-1248, hsa-miR-657, hsa-miR-329-5p, hsa-miR-3916, hsa-miR-874-3p, hsa-miR-873-5p, hsa-miR-520g-3p, hsa-miR-379-5p, hsa-miR-647, hsa-miR-1193, hsa-miR-4760-5p, hsa-miR-301b-3p,
hsa-miR-1256, hsa-miR-4775, hsa-miR-106b-5p, hsa-miR-1277-5p
